Gene list: Fibronectin type III
Species: Caenorhabditis elegans
Database: WormEnrichr library InterPro Domains 2019
Set type: genes whose proteins contain a domain or belong to a family

Genes (18):
clr-1 daf-2 dep-1 dig-1 igdb-1 igdb-2 jac-1 ptp-3 ptrg-1 rig-4 rig-6 rol-3 sax-3 syg-2 ttn-1 unc-22 unc-89 vab-1
